Organism: Rattus norvegicus
Source: Gene Ontology annotations
Aspect: molecular function
Evidence codes: IEA electronic annotation; ISO sequence orthology

Genes annotated directly (5):
- L3mbtl2 (L3MBTL histone methyl-lysine binding protein 2): enables, ISO
- Ncapg2 (non-SMC condensin II complex, subunit G2): enables, ISO
- L3mbtl1 (L3MBTL histone methyl-lysine binding protein 1): enables, ISO
- Ncapd3 (non-SMC condensin II complex, subunit D3): enables, IEA; ISO
- Mbtd1 (mbt domain containing 1): enables, IEA; ISO

GO term: histone H4K20me1 reader activity
A histone reader that recognizes a histone H4 monomethylated at lysine 20.
Identifier: GO:0140117
Parent terms: is a histone H4 reader activity
